Organism: Danio rerio
Source: Alliance of Genome Resources disease annotations
Evidence codes: IEA electronic annotation

Associated genes (2):
- atp2b3a (ATPase plasma membrane Ca2+ transporting 3a): implicated via orthology, IEA based on ATP2B3 (Hsa)
- atp2b3b (ATPase plasma membrane Ca2+ transporting 3b): implicated via orthology, IEA based on ATP2B3 (Hsa)

Disease: X-linked spinocerebellar ataxia 1
An X-linked cerebellar ataxia characterized by hypotonia at birth, delayed motor development, gait ataxia, difficulty standing, dysarthria, and slow eye movements that has material basis in hemizygous mutation in the ATP2B3 gene on chromosome Xq28.
Identifier: DOID:0111829
Synonyms: ATP2B3-RELATED DISORDER; Olivopontocerebellar Atrophy, X-Linked; OPCAX; OPCA, X-Linked; SCAX1; X-linked progressive cerebellar ataxia
Parent terms: is a X-linked recessive disease; is a X-linked cerebellar ataxia; is a olivopontocerebellar atrophy; is a Spinocerebellar Ataxias
